Organism: Homo sapiens
Source: Gene Ontology annotations
Aspect: cellular component
Evidence codes: IDA direct assay; TAS traceable author statement

Genes annotated directly (2):
- DONSON (DNA replication fork stabilization factor DONSON): part of, IDA PMID:28191891
- PCNA (proliferating cell nuclear antigen): part of, TAS PMID:24115439

Further genes annotated to more specific terms (22):
BCAS2, CDC5L, ERCC5, HELB, MCM3, PLRG1, POLA1, POLA2, POLD1, POLD2, POLD3, POLD4, PRIM1, PRIM2, PRPF19, RPA1, RPA2, RPA3, RPA4, SMARCAL1, TONSL, XPA

GO term: replisome
A multi-component enzymatic machine at the replication fork which mediates DNA replication. Includes DNA primase, one or more DNA polymerases, DNA helicases, and other proteins.
Identifier: GO:0030894
Parent terms: is a protein-DNA complex; part of replication fork
Child terms with annotated genes: nuclear replisome (22)
